Organism: Macaca mulatta
Source: Gene Ontology annotations
Aspect: biological process
Evidence codes: IEA electronic annotation

Genes annotated directly: involved in, IEA (13):
- FGR (FGR proto-oncogene, Src family tyrosine kinase)
- FYN (FYN proto-oncogene, Src family tyrosine kinase)
- MKRN2 (makorin ring finger protein 2)
- NLRP6 (NLR family pyrin domain containing 6)
- PRKAR1A (protein kinase cAMP-dependent type I regulatory subunit alpha)
- PRKAR1B (protein kinase cAMP-dependent type I regulatory subunit beta)
- PRKAR2A (protein kinase cAMP-dependent type II regulatory subunit alpha)
- PRKAR2B (protein kinase cAMP-dependent type II regulatory subunit beta)
- PSMA1 (proteasome 20S subunit alpha 1)
- PSMB4 (proteasome 20S subunit beta 4)
- SRC (SRC proto-oncogene, non-receptor tyrosine kinase)
- TREM2 (triggering receptor expressed on myeloid cells 2)
- YES1 (YES proto-oncogene 1, Src family tyrosine kinase)

GO term: negative regulation of inflammatory response to antigenic stimulus
Any process that stops, prevents, or reduces the frequency, rate, or extent of an inflammatory response to an antigenic stimulus.
Identifier: GO:0002862
Synonyms: down regulation of inflammatory response to antigenic stimulus; down-regulation of inflammatory response to antigenic stimulus; downregulation of inflammatory response to antigenic stimulus
Parent terms: is a regulation of inflammatory response to antigenic stimulus; is a negative regulation of inflammatory response; is a negative regulation of immune response
Regulates: negatively regulates inflammatory response to antigenic stimulus
